Organism: Drosophila melanogaster
Source: FlyEnrichr library GO Biological Process GeneRIF Predicted zscore
Set type: genes predicted for the term from their co-expression with genes already linked to it

Genes (41):
klar, Tnks, Tollo, Gli, Sirt1, Psi, DIP2, pod1, Sos, Kdm2, AP-1gamma, Wnt5, alpha-Spec, zip, ed, rols, Cirl, mew, RhoGEF2, bowl, N, wnd, kug, Pak, enok,
sdk, PlexB, tkv, Rok, disp, mTor, Nrx-IV, DCP2, fra, babo, ft, dlp, par-1, scrib, sd, psq

Set: cell-cell adhesion (GO:0098609)
